Organism: Homo sapiens
Source: Enrichr library BioPlex 2017
Set type: proteins that physically interact with the named protein or belong to its complex
Resource: http://bioplex.hms.harvard.edu/

Genes (11):
GYPB CD70 FGFR2 B4GALT3 PARP16 UBXN4 VSIG1 SV2C PRDM1 LRRTM1 SIGLECL1

Gene list: UBE4A
